PD128939
Homo sapiens, Probes & Drugs

Targets (4):
- RXRB (retinoid X receptor beta): biochemical pActivity 7.82
- RXRG (retinoid X receptor gamma): biochemical pActivity 7.7
- RXRA (retinoid X receptor alpha): biochemical pActivity 7.85; cellular pActivity 7.8
- RARA (retinoic acid receptor alpha): biochemical pActivity 5.16
